Organism: Homo sapiens
Source: miEAA, miRWalk GO mature

microRNAs (22):
hsa-miR-16-5p, hsa-miR-125a-5p, hsa-miR-605-5p, hsa-miR-454-3p, hsa-miR-125b-5p, hsa-miR-30d-5p, hsa-miR-10b-5p, hsa-miR-34a-5p, hsa-miR-25-3p, hsa-miR-15a-5p, hsa-miR-27a-3p, hsa-miR-504-5p, hsa-miR-612, hsa-miR-485-5p, hsa-miR-324-5p, hsa-miR-150-5p, hsa-miR-214-3p, hsa-miR-380-5p, hsa-miR-222-3p, hsa-miR-608, hsa-miR-1285-3p, hsa-miR-221-3p

microRNA set: GO0002309 t cell proliferation involved in immune response
